Organism: Sus scrofa
Source: Gene Ontology annotations
Aspect: biological process
Further genes annotated only to more specific terms: 716
Evidence codes: IBA biological aspect of ancestor; IEA electronic annotation

Genes annotated directly: involved in, IEA (19):
ABL1, CCN4, CHD5, FES, FGFR2, FRZB, GDNF, KAT8, LTBP3, NOTCH4, PTBP3, PTEN, PTK2, SIK1, TCFL5, TFAP2B, TNR, ZBTB16, ZNF445

Genes annotated directly: involved in, IBA (4):
- CEBPD (CCAAT enhancer binding protein delta)
- LIF (LIF interleukin 6 family cytokine)
- PTBP1 (polypyrimidine tract binding protein 1)
- RUNX3 (RUNX family transcription factor 3)

GO term: regulation of cell differentiation
Any process that modulates the frequency, rate or extent of cell differentiation, the process in which relatively unspecialized cells acquire specialized structural and functional features.
Identifier: GO:0045595
Parent terms: is a regulation of developmental process; is a regulation of cellular process
Regulates: regulates cell differentiation
Child terms with annotated genes: regulation of epithelial to mesenchymal transition (66); regulation of macrophage derived foam cell differentiation (18); regulation of epithelial cell differentiation (82); regulation of chondrocyte differentiation (25); negative regulation of cell differentiation (295); positive regulation of cell differentiation (411); regulation of fat cell differentiation (56); regulation of myoblast differentiation (27); regulation of neuron differentiation (62); regulation of osteoblast differentiation (59); regulation of glial cell differentiation (24); regulation of timing of cell differentiation (1); regulation of pigment cell differentiation (1); regulation of muscle cell differentiation (66); regulation of cell development (351); regulation of cell differentiation involved in embryonic placenta development (1); regulation of cardiac endothelial to mesenchymal transition (1); regulation of hematopoietic progenitor cell differentiation (18); regulation of endodermal cell differentiation (3); regulation of myofibroblast differentiation (3); regulation of cardiocyte differentiation (16); regulation of mesodermal cell differentiation (4); regulation of stem cell differentiation (36); regulation of skeletal muscle cell differentiation (10); regulation of tendon cell differentiation (1); regulation of vasculogenesis (11)
